# sex-1 (Steroid hormone receptor family member cnr14) (part 3 of 3)

Organism: Caenorhabditis elegans
Source: TF2DNA, genes with a predicted binding site upstream

Predicted targets, continued:
arch-1 Y47D3A.5 srd-13 kcnl-1 F40E12.2 Y51H7C.8 alh-5 Y104H12D.2 ugt-46 C35B1.8 fil-2 ntl-3 aldo-1 C32H11.11 srh-60 C30G12.3 F40G12.9 T23F4.1 sto-2 tph-1 D1086.18 F37C12.21 C36B1.11 gur-3 tatn-1
F11C1.4 pcn-1 F21D5.4 mct-1 F41G4.4 B0205.10 Y39B6A.42 snf-2 F28B3.10 21ur-15540 R05H10.7 hmit-1.2 alh-10 eaf-1 F27D9.12 C01B10.44 Y38E10A.9 Y53C10A.10 dnc-4 col-182 srt-24 F14D2.14 srab-7 mltn-9 hot-8
srd-16 F53F1.2 hum-1 W05F2.4 F44F1.4 ugt-24 ndx-9 cgr-1 F14B8.5 mrpl-34 ceh-30 F28E10.1 kqt-2 srz-28 Y73B6BL.27 sri-37 H10E21.1 ubc-12 M03C11.6 try-3 nlp-53 F54D11.3 21ur-15455 aco-2 vps-34
srh-73 C06A6.7 col-168 T09B4.5 xbx-1 nhr-65 gpa-14 F40H3.3 unc-104 cox-5A snx-27 F13A2.9 Y45F10B.3 cpt-6 C06E4.3 Y47D7A.15 C16D6.3 W03D8.7 C04E12.2 vamp-7 C08F11.13 C38C3.3 C50E3.13 T23F6.5 C11E4.8
ola-1 lpin-1 T25B9.1 E01G4.5 acr-8 T16G1.18 F34D10.9 cdk-7 swsn-1 fbxb-45 F42F12.14 T08H10.3 math-14 sto-1 glb-32 oac-26 eif-2Bgamma clec-77 Y54G11A.3 F28C6.8 him-19 T03G6.1 M151.7 B0361.4 zipt-2.3
D1046.2 C06E2.1 F22E12.3 F35F10.6 T25B6.6 ugt-61 Y50D4B.7 Y47H9C.12 T04G9.6 mrpl-17 F54D1.6 inx-12 srt-74 K03B4.9 set-3 F11E6.9 cogc-1 F36H5.9 F20B6.1 nhr-275 kxd-1 srg-22 T13A10.2 K04G2.9 C34B4.5
H06A10.1 oac-40 unc-7 B0563.9 irld-46 clec-8 ceh-31 F48E3.9 Y22D7AL.6 nssp-11 perm-3 pch-2 pigb-1 T27A3.5 Y45F3A.5 mmcm-1 sec-3 flr-1 cutl-24 F39D8.3 F49C12.15 srw-32 F40G12.2 clec-34 chw-1
ZK262.20 nadk-1 ZC21.9 fbxb-92 nprl-3 spe-5 atp-4 spp-18 C31H5.1 cpg-19 tat-1 C05C9.1 cyp-13A6 ctsa-3.2 cest-19 srbc-66 edc-3 H27A22.1 srw-35 ncl-1 mmad-1 dmsr-7 clec-233 oac-7 F33E2.7
H03G16.1 B0454.8 rpl-29 Y38H6A.1 rbm-7 dmsr-15 gadr-3 ZK666.11 affl-2 Y4C6B.3 enol-1 F26F12.2 pnk-4 W06D11.3 rabr-4 M6.4 F36H12.5 T21G5.2 C45G7.4 nuo-4 C29F9.2 B0545.4 C05D11.5 Y82E9BR.18 F22D3.4
Y39B6A.32 F26B1.5 dnj-17 C49G9.2 C18H7.6 cav-2 K02C4.5 T24D5.1 tbce-1 C46C2.7 str-86 nssp-24 B0511.6 wshc-4 C15H9.3 srsx-2 srh-295 inx-6 ins-25 ZK262.2 unc-8 clec-149 Y71G12B.27 catp-8 H25P19.1
unc-68 C41H7.2 clec-150 pals-22 F19B10.13 srh-59 eif-2alpha rabi-1 R02E4.1 ran-2 rme-6 hex-4 gtnt-28 srlf-17 nsph-4.1 gly-12 K09F6.5 C27H5.6 F29B9.5 F55E10.2 cyp-34A2 F54D10.9 vbh-1 hpo-30 kin-10
F57F4.2 F08G2.5 C10C6.7 sprr-1 ced-7 T14G10.8 C16H3.3 F01G12.18 rplp-1 H34I24.2 Y106G6E.1 clec-44 Y37E11AL.3 sri-51 M117.3 urm-1 F16B12.5 C28H8.5 F25H2.7 W05B2.2 R05D3.9 best-26 F46C5.4 F45E1.4 ipla-3
noah-2 F55C9.11 daf-6 ZC262.5 eef-1B.2 rab-3 E02C12.8 irk-3 nssp-3 C39E9.8 eif-1.A srz-4 F23F1.4 nspg-1 ceh-63 xpd-1 Y69A2AR.16 Y75B8A.13 lgg-2 abf-4 nrfl-1 C24H12.1 C36C9.4 R12C12.7 dhs-3
R05D3.8 F11G11.5 glc-4 T09E11.12 mans-1 lgc-7 ubc-1 M01G12.10 ZK669.3 C07F11.2 R02E12.5 T07E3.3 E02H9.1 F26C11.4 C09D4.2 K10G9.2 C05E11.7 F47B10.3 dbd-15 unc-64 lsm-6 Y59E1B.2 grd-15 nhr-31 ins-24
F35E2.1 sri-38 F25A2.1 unc-1 srt-67 nspe-5 F12D9.2 C18H7.1 R09B5.11 lido-12 sap-49 Y79H2A.12 acp-3 chca-1 F14B6.3 Y60A3A.8 wdr-83 F44F4.9 M151.3 sru-42 ntl-2.1 fbxb-77 Y43F8B.22 hda-6 gtf-2H2C
fbxc-34 nas-29 K09F6.7 fbxa-127 T05A8.2 F10E9.10 C17A2.3 mpst-3 spk-1 T23B12.5 swan-1 tsp-2 C40A11.4 cas-1 Y73C8B.2 dct-5 golg-4 mig-23 F26B1.1 F41C3.11 rfip-2 C34B2.4 gtnt-27 F46F5.5 H42K12.3
gst-40 ttr-20 R06B9.5 zip-8 srt-18 ZK1290.13 srab-2 W10C8.5 gadr-5 F55A11.6 F54C8.6 F58G6.3 Y37D8A.2 maco-1 Y7A5A.7 T10B5.4 uggt-2 T28C12.1 F02E11.4 qars-1 ZK1053.4 ZK1055.4 F11C1.10 Y9C9A.16 Y32F6A.5
F53A10.2 Y54E5A.8 cht-4 srx-64 F48C1.6 F48F7.5 Y110A7A.15 Y116A8C.465 H23N18.6 srx-77 F34D10.3 M03D4.4 srw-103 Y73F4A.2 K02F6.1 lin-14 top-2 cyp-33C2 npp-20 F32D8.8 F26A10.2 C25G6.3 srlf-6 daf-5 21ur-14916
egg-3 din-1 Y41D4B.17 ZK899.6 jac-1 F59A1.11 cbd-1 ttr-13 srx-105 dnj-8 Y38A10A.11 puf-3 feh-1 skr-8 bath-23 C08G9.2 his-16 fbp-1 F40A3.2 str-162 D1086.19 nssp-22 gtnt-33 AH9.6 skr-2
zhit-1 F28B12.1 T28A11.16 fbxb-42 srt-26 rpl-27A acl-8 era-1 Y41D4A.4 C02F5.12 T12B3.3 R07H5.11 Y45F10D.14 Y50E8A.11 smd-1 Y65B4BR.1 F17E9.5 parp-1 F33E2.5 decr-1.1 F10G8.1 F25B5.5 Y54G2A.73 F17C11.1 nssp-75
Y41E3.22 Y8A9A.4 C34F6.1 fem-1 fbxb-106 F36H12.15 F49D11.4 algn-3 fbxc-32 R53.5 K07A1.1 str-257 H04M03.12 pqn-91 F56C3.4 sra-28 F32E10.5 W04E12.9 F39H12.3 lnkn-1 nmr-2 ZK593.2 F26E4.4 cnc-10 siah-1
glr-6 T28D9.12 C04E7.1 gfi-1 col-109 frl-1 lbp-4 clec-111 vps-16 pph-1 T26C11.9 nssp-43 T07D3.9 ttr-34 W08G11.5 seu-1 W01B6.4 B0294.1 Y116A8C.37 rpy-1 T10B9.14 fars-2 nlp-99 C10E2.5 ven-1
srh-134 srx-131 dhs-5 K10C2.6 T20D4.7 gsk-3 Y39B6A.9 osgn-1 C06A6.2 Y43F8B.17 dlc-3 hpo-39 R11D1.4 phat-3 F58E6.13 spr-3 T19C4.5 pals-33 eri-12 W03D8.1 C27H2.2 klp-18 wsp-1 Y57A10B.7 flor-1
M04F3.5 hil-5 F55A11.8 Y57G11B.2 M04B2.7 tsr-2 spp-5 nhr-154 fbxa-100 W03C9.8 gpdh-1 C23H5.12 srsx-28 C05C10.5 syd-2 smg-5 cest-12 mec-6 zipt-16 F26G1.1 srg-37 twk-5 F55H2.8 srbc-60 ZK945.7
col-153 H12I13.2 F21F3.4 ints-11 mat-1 clc-19 T10G3.3 exc-6 K10B4.1 glam-2 C28D4.10 C11E4.7 srw-119 lsm-1 btb-18 dys-1 srh-44 col-147 H23L24.1 T12A7.10 Y38H6C.4 txt-6 C25F6.1 sca-1 srx-51
acbp-3 F44F4.10 fkh-3 T10B5.3 Y71F9B.14 Y51B9A.6 W01C9.2 cut-2 str-180 his-48 srg-57 acbp-5 F40H3.6 npr-33 fig-1 mlc-2 M199.2 K02E11.7 hsp-43 C46F11.4 inft-2 dylt-1 C34D4.2 C04F5.2 secs-1
hsp-6 M01E5.3 drag-1 egl-46 ace-3 str-140 snf-12 C06A1.7 bag-1 idpp-9 skpo-1 mip-2 sulp-7 nhr-242 K09C4.1 lec-5 phkb-1 srlf-35 F48F5.6 oac-59 mdt-15 H10D18.6 F57A8.6 F42H11.1 B0273.115
W10C8.4 ebp-2 W03F9.4 mig-5 aha-1 C36B1.9 crt-1 R12C12.6 R02D5.1 rbm-17 dut-1 sra-4 gop-3 F45E1.1 fipr-21 ctbp-1 F02D8.9 grl-29 sumv-2 K11H12.7 C14A4.9 pgp-3 fipr-13 scc-1 dyf-3
abu-14 msp-10 B0348.2 sre-53 clec-194 C31B8.12 lipl-6 tcer-1 bgnt-1.7 glc-3 picc-1 mec-9 egl-8 F49F1.7 F54G2.1 col-73 T23E7.2 sra-23 fmi-1 ZC412.10 C25H3.15 gcy-15 F35G12.12 srsx-25 cpsf-2
mlc-6 B0222.10 aman-2 Y38E10A.28 F07B7.8 F23B12.4 ife-5 sri-1 T25G12.1 C17F3.3 ZK470.2 fbxc-24 ZC477.7 cmtr-1 Y6B3B.3 F11A10.5 spp-4 ZK353.3 Y95D11A.1 mnp-1 Y18H1A.8 R166.3 sma-6 fip-1 srh-239
Y61A9LA.10 exos-9 ugt-57 K02E11.4 spsp-1 fbxc-23 fkh-7 Y37H2A.14 eef-1B.1 C28D4.5 T05B4.8 maph-1.1 H05C05.2 C35C5.9 nhr-257 ehbp-1 clp-3 Y47G6A.18 ins-35 ugt-34 nifk-1 srw-97 snr-6 set-8 W02H5.1
bath-1 C05D9.9 sdc-1 ent-4 M05D6.8 W08A12.3 C01A2.2 T02G6.6 F37H8.5 F26D11.1 mob-2 Y48C3A.20 fbxb-34 twnk-1 ZK675.4 prhg-1 set-6 T27A8.2 F36A4.11 K09B3.1 hpx-2 W09C5.12 ZK666.8 tns-1 ZK616.8
math-49 gipc-2 ZK637.12 cyd-1 flp-4 W02D3.12 C25A11.1 D2007.3 Y110A7A.7 hrpk-2 C54E4.5 ZC449.7 spd-2 spin-2 cpd-2 T24H7.2 C55A6.3 soc-2 vps-2 tbx-33 nspe-3 mog-3 ubc-22 R08A2.2 T04C10.3
ZC513.14 str-122 vit-4 Y59A8B.24 C15A11.7 cha-1 F49C12.6 vps-45 ZK105.11 F17E9.3 C32E12.4 sru-9 agl-1 Y54G2A.48 col-160 C09D4.3 ncam-1 hpo-31 K07C5.2 srh-51 nmy-2 Y57A10C.10 K09H11.10 prx-5 cdh-8
glb-7 fipr-16 Y4C6A.4 lcmt-1 F23D12.2 madf-6 F22E5.8 ssup-72 Y51H7BR.7 clec-127 C05D12.3 21ur-12337 D1022.3 ZC250.2 T19D12.6 elpc-1 mocs-1 fbxc-36 C29G2.2 dpf-6 vha-2 ZK938.1 Y49F6B.14 C17C3.6 Y23H5B.8
crim-1 col-105 lin-53 ces-2 srd-61 fbl-1 kel-1 R07B1.5 T26A5.2 Y66D12A.21 nduf-6 W04G5.9 AC7.3 Y54G2A.45 cutl-28 twk-45 F47B8.14 tsp-20 F13B12.7 Y57A10C.1 T18D3.9 fbxa-156 efl-3 srg-20 asps-1
nimk-1 idpp-10 zgpa-1 msp-3 myo-2 npp-15 ttr-59 sax-7 Y59A8B.12 hex-2 ari-1.1 mus-101 cror-1 srj-14 B0207.1 ipgm-1 gpa-5 pxl-1 mec-3 B0393.7 nlp-79 ZK563.7 C49C8.1 del-3 gldi-9
kcc-2 clec-66 poml-1 Y113G7B.27 C45G9.4 mma-1 larp-1 F49D11.2 F54C1.1 ins-3 nnt-1 col-7 algn-9 C47E12.14 ctg-1 W04C9.6 apl-1 Y43F8A.2 Y17G9B.11 T08B1.4 Y51A2B.4 srh-172 F49E11.2 B0416.3 C35A5.6
slc-17.5 plag-15 C17B7.9 fkb-5 K09C4.5 glb-6 Y37E11B.7 Y51H7BR.4 gmap-3 gsp-2 F59D6.1 M03A8.3 T02G5.3 Y9C9A.5 acp-4 ZK666.12 K03B8.6 VC5.1 T27A10.2 rfp-1 ZK1248.20 atg-7 C24A3.4 lgc-17 nhr-221
C03B1.2 D2062.4 F55G1.15 F22H10.5 C31H5.6 Y56A3A.2 M01E5.1 inx-1 C24H11.5 col-38 F55A3.2 aatf-1 D2096.12 srh-99 K07B1.4 F53C11.5 tmyb-1 hsp-90 Y45G5AM.3 Y39A3A.4 Y46H3C.5 F13E9.5 Y42G9A.2 cpna-5 nhr-182
fbxa-184 haf-2 ins-26 W06D11.1 srt-12 enpp-1 srlf-5 pat-4 fbxa-159 lin-5 gpc-1 M01B2.12 ZC477.2 W04G3.11 K03A11.5 sto-4 sri-30 odr-4 oac-6 C54D10.9 Y57G11C.1142 F23C8.8 F55G11.10 C46H11.10 cah-4
npr-9 F54F7.3 T25D10.1 eif-3.C math-8 B0416.10 C36E6.8 F36A4.3 Y25C1A.14 R12C12.9 F53F1.3 F54B11.8 Y69A2AR.27 F13H8.8 irld-3 fbxb-56 cul-2 daf-3 dpy-20 far-2 mpst-6 M110.8 adt-1 C24G6.8 trmt-6
F41G3.6 F37B4.14 Y51H4A.938 tmed-3 dpm-3 nhr-199 nspb-12 C32B5.7 nhr-136 gtnt-35 cyp-13A4 C55C3.7 F20H11.1 zipt-13 srz-5 C50F4.6 pqn-10 ZK858.6 famp-1 F16H6.9 rrp-8 M151.2 bre-3 twk-9 pdhk-2
clec-171 otpl-8 Y75B12A.2 ced-9 npr-16 W08F4.10 Y37E11B.9 alh-4 cct-7 nsph-1.1 rps-26 R09A8.2 C07B5.8 ddx-46 nssp-83 Y81B9A.4 bca-1 srh-272 stt-3 spex-2 ift-81 ttr-37 slc-36.5 ucr-2.2 fbxa-223
T25E4.2 R186.3 cey-4 sdz-11 alh-3 pot-3 ZK822.1 nhr-2 lgc-8 ndub-10 ctsa-4.1 T13C5.7 F20E11.18 acs-19 C11H1.5 irld-67 srz-103 Y119C1B.1 W06G6.15 F30F8.9 C53A5.11 str-79 ZK757.10 F59E11.6 srlf-3
nit-1 Y68A4B.3 cytb-5.2 F59C6.16 unc-108 K11C4.2 ZK1055.5 C18B2.5 sec-61.B clec-82 F46C5.2 nhr-43 nid-1 C01G10.6 C17H12.11 gsp-4 smap-1 F22D6.15 Y82E9BR.9 prcc-1 eri-5 C24A11.5 Y59E9AL.4 lido-5 frpr-7
Y54F10BM.6 F55D12.1 fbxa-111 eya-1 tin-10 sra-24 eri-3 unc-101 mec-10 sqd-1 arrd-24 T24C12.3 fbxa-128 dod-24 mdt-29 nhr-282 srd-32 R07B1.13 acr-24 Y23H5A.2 nhr-169 R10E11.6 sra-20 sri-40 his-54
F18E3.10 R09A8.1 B0001.5 R05D7.2 K01A2.5 K09D9.12 Y1B5A.1 F44E5.1 F19C6.4 sri-39 srab-25 C34B2.11 chil-2 ccch-2 srh-171 sms-2 T19D7.5 F17C11.4 B0228.7 F53H2.1 C17B7.4 npp-8 Y9C9A.8 fbxb-67 B0353.1
C31H1.1 K10H10.4 nhj-1 C02G6.1 unc-51 pccb-1 T02G6.1 R04F11.3 F13B6.1 K07A12.8 Y50F7A.2 D1086.10 C17H12.10 ttr-24 lpl-1 K11H12.9 T07G12.2 ptr-11 F22H10.2 acdh-11 grd-12 nhr-66 B0524.2 dpf-2 W06G6.21
F46B6.5 klp-10 F55A3.6 K07A1.5 M04C3.1 Y41C4A.21 srd-27 citk-2 prkl-1 lite-1 C15B12.1 tpxl-1 F26A1.14 Y19D10A.11 dos-3 nhr-55 C27D6.3 Y37F4.7 best-3 ceh-21 npr-2 kin-9 dig-1 gtl-2 prdx-3
F26G1.11 fbxa-106 T04A11.1 C17E4.10 fbxa-136 ZC247.1 rga-3 garr-1 sri-31 C05C9.3 nhr-229 Y4C6B.2 aptf-3 marc-3 F07F6.2 srz-104 B0302.5 ifas-2 R10D12.7 rotr-1 K10D3.4 pak-2 C08G5.7 C44E12.1 F09D12.2
F32A5.4 math-41 C05C12.4 dsh-1 cyc-2.1 fbxb-62 B0365.9 Y45F10D.6 mltn-5 Y17G9A.4 aat-3 pud-2.2 eol-1 Y53G8AL.3 cyp-33C1 M01A12.4 rib-1 pir-1 Y51H4A.6 rml-4 tir-1 F58H1.6 dmsr-2 F22E5.7 dzpr-1
Y73F8A.35 F45E10.2 fbxb-46 jtr-1 str-31 golg-2 T05E12.9 snai-1 acdh-9 C17G1.14 W01B11.6 bpnt-1 C40H1.9 acdh-6 C26D10.7 K09E4.1 ctsa-1.1 R144.10 C04G6.4 C52E2.5 ZK1240.5 gst-20 F57B9.8 H18N23.2 Y50D4B.6
R160.2 C01G12.13 nhr-194 Y38E10A.22 slcr-46.3 W05B10.4 nhr-202 F58G1.7 F19C7.4 C27F2.9 sri-20 F57H12.6 sre-6 C04E7.5 hrde-4 cyp-35B2 C46A5.6 C23G10.11 F46F5.10 C50H11.13 Y119C1B.11 ztf-31 F59A6.3 K07H8.11 C41D11.3
K08B12.3 E04F6.4 abf-1 M01G12.14 clec-221 K11H3.4 F52F10.2 R04A9.6 srbc-84 btf-1 F38E1.6 cdc-48.1 T11B7.5 C15H9.5 figl-1 cest-9.1 F14D2.8 idh-2 F34H10.2 zig-8 gpdh-3 Y57G11B.5 nhr-88 K08H2.5 R08E5.1
rhr-1 nep-18 spe-19 adsl-1 fbxb-40 C01G10.15 col-117 alh-12 esyt-2 heri-1 T05D4.2 sdz-33 mxl-1 eat-5 C29E4.12 B0507.7 asd-2 fkb-8 F26E4.3 gly-10 rol-1 T10D4.6 ceh-28 str-47 F59A7.2
nlp-34 C46G7.5 ZK1127.5 grl-30 ubc-14 F53B6.4 srd-15 F46G11.2 T25B9.11 rbx-1 ina-1 F53C3.3 cutl-16 mrrf-1 tmem-107 srf-2 gap-2 lnp-1 stip-1 F26F12.4 gba-1 T26H5.10 srz-94 F38B2.6 C08E3.1
mcu-1 mam-6 cdka-1 C02H6.3 F49H12.2 H04J21.1 F44E2.3 fer-1 ima-1 pqn-20 T01G5.6 C17C3.2 dyc-1 sur-7 C26B9.1 W09C3.8 B0379.1 mys-1 aqp-11 pal-1 lpr-2 srt-35 ttbk-2.1 pugs-7 swip-10
C41D11.4 Y71G12B.17 Y73B6BL.44 Y94H6A.3 clec-139 egg-6 ech-6 srz-96 C18E3.4 unc-40 K08D10.5 F56H1.3 Y48G8AL.16 mnat-1 atf-7 ztf-29 abu-15 rsr-1 F47B10.9 R05H10.3 F02D10.3 flp-22 F07C6.2 K03D7.9 elpc-3
attf-2 dhs-25 his-22 lron-2 Y49E10.4 his-39 C35A5.10 lgc-14 nlp-7 npr-22 Y15E3A.4 K07A1.17 pld-1 cnp-3 scly-1 ZK899.2 pop-1 F56H9.2 K09E9.3 C38C3.4 col-118 rhi-1 clc-17 haao-1 hpo-40
col-157 srx-66 vha-17 K04A8.3 Y46G5A.28 oac-8 duo-1 Y62E10A.13 adm-2 K02E11.3 ttb-1 C47D12.2 C29F9.6 rev-3 srp-3 T27A10.5 Y40B10A.5 math-22 enu-3.6 F17C8.3 ilc-17.1 mam-5 M01F1.4 C10C5.4 gpx-6
C04B4.5 Y43F8B.28 C04E6.8 F17A2.4 D1005.2 F43G6.7 spe-58 dbd-5 btb-14 Y53F4B.24 C06G3.4 gcp-2.3 arrd-1 W09B7.1 F13B12.3 clec-214 acl-9 ZC404.1 Y75B7B.2 ugt-40 fipr-2 gos-28 lin-28 dmsr-3 Y45G12C.16
rpia-1 gst-28 fbxb-66 clec-13 wago-1 F35E8.7 paxt-1 T26H5.9 Y113G7A.14 Y75D11A.6 F59E12.1 col-187 Y39A3B.1 zipt-3 T02H6.5 T19B10.5 C50E3.6 cnc-7 grl-15 raga-1 cyp-14A1 let-70 mboa-4 F07G11.7 rpl-11.1
srb-16 T03D3.5 rpl-37.2 F47D12.3 lgc-38 Y48A6C.8 ceh-13 srz-1 srt-4 C09G9.8 F19C7.3 ubc-9 nhr-98 K07F5.17 F56D6.11 cdap-2 msd-2 Y49F6A.5 chat-1 C06E1.9 efhd-1 F16B4.4 stdh-1 nfki-1 T23F4.2
srab-22 elt-6 skr-16 F20G2.1 F59B10.2 nrde-3 ZK897.10 bltp-3B Y38E10A.1 ZK512.1 T23E1.1 dct-17 let-383 M163.5 smcl-1 sra-7 F41B4.3 srz-101 C18H7.11 cdc-25.1 Y102A11A.1 C43D7.7 nssp-89 pas-1 F13A7.7
fasn-1 alx-1 oct-2 srh-183 K07A1.15 nep-10 rec-1 eak-7 C35E7.6 srd-10 C41G6.16 lys-3 srsx-1 C02B8.6 Y45G12C.3 swsn-6 F38C2.1 ncbp-2 Y66D12A.3 Y49F6B.8 tag-272 nlt-1 Y102A11A.2 C14C6.5 gna-2
col-164 chil-16 F01G10.5 nhr-183 ZK228.3 glb-33 W03D8.10 slc-9B.2 ssp-11 T26H5.4 F52F12.8 nspb-4 rsp-1 cpg-22 glrx-21 rpl-31 smrd-1 ugt-48 W07B8.3 odr-1 Y49F6B.12 irld-49 vglu-2 scc-3 C41G6.12
C14C6.7 F14F9.3 F15E6.9 K01A11.3 abu-2 ins-34 F09G2.8 C31H1.7 acs-1 C16C4.17 Y60A3A.19 kca-1 col-132 T23F4.5 gpa-1 F53B6.7 K10C9.7 K03D3.2 knl-3 srsx-24 C03C10.2 C06C6.1 nhr-175 sss-1 spig-17
his-68 dhs-23 K10G4.16 pha-4 Y73B6A.1 rnr-2 srx-125 spe-57 Y54H5A.2 srh-92 clec-209 gly-19 sulp-6 pifk-1B F46G10.1 Y106G6G.1 kin-23 Y47H9A.1 D1054.19 F59D12.3 F33G12.3 taf-7.2 R01H2.4 rme-4 nlp-119
rbc-1 flp-33 C48B4.7 K02E10.7 F43C11.4 srx-101 cyp-33C8 cepr-104.1 K06A4.2 W05G11.2 wnk-1 Y116A8C.29 nlp-68 ostb-1 vps-32.2 T16G1.4 F13B6.2 Y67A6A.1 T09E11.9 col-166 F55A11.11 F47B8.5 mab-3 Y45G5AM.7 smz-2
R07A4.3 otub-4 Y37D8A.19 B0272.3 H38K22.6 F10E7.2 twk-4 C35D10.6 Y56A3A.6 fbxa-189 ZK218.1 Y20C6A.4 cyp-34A8 suex-1 hlh-3 T28A11.4 klp-6 srd-26 C50B6.7 ippk-1 F18G5.6 tric-1B.1 gly-4 lbp-2 T26G10.4
oxa-1 E02C12.9 gly-14 K10D6.4 C05B5.17 grd-13 pgp-7 drd-10 T04B8.5 C15C8.5 prmt-5 tag-138 ZK688.9 F07B7.2 fbxb-26 odd-1 F53F1.4 clec-112 F14H3.15 eelo-1 C44C11.6 F31E8.5 npr-41 Y57G11A.4 srd-45
tag-250 C04A2.15 tyr-5 flp-12 marc-1 T03F6.6 F20D12.7 ZK688.4 nos-1 Y45F10B.15 K06A9.3 T02B11.8 hpo-11 nte-1 F09F7.6 F59C6.3 K09B11.4 phb-2 acr-23 bbs-1 col-86 abts-3 clec-160 rde-10 ttr-43
madd-2 T23E7.6 lin-37 F56D2.3 F14E5.8 Y11D7A.7 rbm-22 frpr-17 moc-1 srz-58 Y69A2AR.25 let-504 mlt-11 gpap-1 K09H9.5 col-74 ulp-2 nssp-70 cnnm-3 hyl-1 nbs-1 dbd-8 srx-62 nck-1 atln-1
W09G12.6 F49C12.2 Y116F11B.6 fipr-18 cysl-2 flp-7 nspd-8 ugt-50 C34B4.3 Y39B6A.29 W09C2.9 phg-1 C43H6.6 lgc-54 K08D9.4 clec-39 ent-6 nhr-107 kin-6 hex-5 spr-5 fbxa-29 C50E3.7 T21E8.6 C33G3.4
ram-5 vps-72 Y69A2AR.24 K09H9.1 nlp-5 Y53C12B.1 nspa-9 C18E9.5 K06G5.3 idpp-15 glh-1 K09E3.4 rpa-2 rgs-10 T11F9.1 C17H11.1 ZC404.15 rpl-28 R10F2.4 B0207.6 rle-1 H05C05.1 T02G5.7 gst-23 M02B7.2
clec-29 F13E9.9 tba-9 twk-6 Y116A8A.7 yop-1 srj-15 srh-275 T04F3.1 Y39H10A.5 T09B4.8 C08F1.11 nape-2 cnp-2 T04A11.4 pif-1 phac-1 cepr-104.3 clec-227 C36C5.4 T28A11.5 Y47G6A.21 cpg-1 cest-24 C04G6.2
drn-1 F32H2.10 arl-3 Y80D3A.8 ulp-1 best-23 sdz-6 hgap-1 srh-82 lpd-9 Y53H1C.3 nepr-1 ogt-1 K09C6.6 F16G10.10 Y38C9B.3 F35F10.1 Y6E2A.7 ttr-1 srf-5 srbc-39 skp-1 T24A6.20 sorf-1 W05H9.4
cogc-6 nhr-1 wht-6 F09F7.5 sdz-16 C49F5.8 fbxb-25 srx-102 T20H12.1 Y51A2B.2 lips-10 cyp-31A5 use-1 C25G4.7 his-62 ssp-34 lgc-15 R02F2.1 haps-1 T09B9.4 fbxb-60 chin-1 F18E2.15 kola-4 K12D12.5
F56F4.8 col-119 nra-4 phat-2 T02G5.11 K08H2.10 flp-13 dyf-6 ZK643.6 K12H6.7 F02E9.1 egl-27 imb-3 rpt-3 daam-1 npp-2 gtnt-14 bcc-1 C05A2.4 C01A2.1 pdf-2 dlc-5 F47B10.8 nhr-91 M03B6.5
C49C3.7 F21H12.3 nssp-23 C16E9.2 ZC317.2 dac-1 fbxb-50 bpl-1 C37C3.11 C26C6.4 srg-16 rnt-1 R04B3.2 Y34F4.3 H38K22.4 C07G3.10 M60.7 cdc-5L F35G2.5 gipc-1 C11H1.9 prdx-2 C54G10.1 C40A11.7 rml-3
C36C5.12 col-149 msp-59 lgc-9 F48E8.8 K10H10.13 C17E7.4 Y24D9B.1 K05F1.10 sru-45 bus-8 cutl-10 glct-5 gpa-17 C50D2.6 21ur-11728 cyp-35B3 C01G5.3 F35F10.14 bcmo-1 T06G6.8 fbxa-176 srh-270 haf-6 C02F5.5
tra-2 ttbk-8.2 lbp-7 his-51 fbxa-24 str-89 nhr-143 C55B7.3 F46C5.7 Y54G9A.5 C44B12.3 lact-4 Y73F8A.12 R10E8.5 F32B5.6 M01H9.3 glp-4 pcbd-1 mab-23 srt-23 nspb-1 fbxb-58 rei-2 F02H6.71 C56C10.6
T15B7.10 T10D4.7 msh-6 C04E6.7 crmb-1 Y27F2A.8 vab-10 F37A4.2 C49D10.7 ppw-1 F07A11.5 clec-188 Y113G7C.1 C04E12.5 apr-1 rimb-1 str-159 nsy-4 C39B10.3 Y116F11B.13 kin-24 ZC84.1 B0513.6 F58B3.4 argk-1
Y45F10B.8 pqn-63 B0205.5 cdh-1 C02E7.10 F49B2.7 best-9 F35H10.10 col-62 nssp-46 K08D10.10 ttll-11 irld-25 tsen-34 str-173 mam-2 ddr-1 C02D5.2 pinn-4 Y53G8AM.8 hpl-1 Y39E4A.1 srd-9 ctnb-1 mrpl-36
mtcl-1 ZK418.5 msp-33 dpf-3 F44B9.8 T26H8.5 K01G12.3 T05B4.4 M01B2.8 srh-22 M28.2 F46E10.3 ani-2 F27D9.4 latd-1 W04B5.5 fbxb-14 B0416.2 D1014.2 F23C8.7 ZK1193.4 ins-1 sql-1 scl-6 C26B2.8
fat-1 T06D4.6 str-199 D2030.7 his-20 pgph-2 ddn-1 Y54G11A.4 tbb-6 chts-1 acdh-8 nhr-209 srbc-31 Y110A7A.21 C55A1.11 ent-3 srj-23 lgc-16 R102.10 H32C10.1 F52C6.13 dbd-6 T28A11.2 srz-83 Y71G12B.30
Y105C5B.11 ZC308.4 fbxc-26 B0546.4 Y48C3A.18 D2085.7 srz-79 C09F5.1 C54D10.4 W03D8.2 Y38A10A.7 fkb-7 pck-2 clec-161 mrps-5 coa-6 F45D11.5 best-24 glt-1 Y71H2AM.14 cyp-34A1 mup-2 str-97 atg-2 T25B6.3
rpl-10L asp-2 K12H4.6 Y73B6BL.14 rgs-7 fau-1 zhp-2 nhr-115 elb-1 glr-4 nlp-55 rnf-113 ncx-5 npr-37 Y53C12A.3 srg-29 C28G1.2 Y116A8C.33 F38B6.7 gst-7 ets-10 T10H9.8 Y11D7A.3 ceh-74 F08H9.2
egl-30 srh-122 ckb-4 T16A9.5 snpc-3.1 T23G5.2 srh-30 ugt-23 che-7 nduf-9 npp-1 K02E7.7 lin-17 nos-2 F30H5.5 aat-4 C04E12.4 ZK632.2 T04B8.2 K09H11.4 hasp-2 Y73B6A.6 K02E2.7 gcy-11 B0554.5
F54E7.6 unc-13 F14F7.4 clec-180 B0273.1 srh-131 ZC373.5 ZK1320.3 rab-39 cht-3 C09F12.2 irg-2 nmr-1 srh-195 C34E11.2 nas-4 srt-73 sulp-8 ckb-2 str-221 Y40C7B.4 F37A4.5 Y47G6A.26 fbxa-79 grd-11
T09D3.3 toe-2 Y26D4A.21 Y75B12B.1 rps-16 Y54G2A.41 srg-17 F59A2.2 nas-39 cal-2 gpa-7 ung-1 nas-15 sra-10 sox-3 ZC196.1 mdl-1 T05A8.1 ins-13 lin-46 elp-1 F26G1.2 F49C12.11 C01G10.10 metl-5
Y37B11A.3 CD4.1 F22E5.2 lin-7 lin-66 cft-1 lrp-1 T26C11.8 daf-7 F07H5.13 daf-37 C24H11.2 F35E8.9 marg-1 cct-1 oaz-1 F28A10.2 gtf-2F2 C17H11.5 clec-151 asm-1 T19E7.6 mys-4 srg-39 Y18D10A.22
cpg-18 C06E7.2 W02A2.9 F14D2.19 ifas-3 R08C7.8 asp-19 srg-41 Y48G1BR.1 lgc-53 unc-30 T22F7.4 eat-6 nssp-34 ZK550.6 irld-36 lgc-1 fbxa-135 F47H4.2 C08F11.3 nhr-28 F52G2.3 Y39E4B.5 lin-59 C33B4.4
F29B9.7 dcar-1 ifd-2 Y116F11A.1 F47F2.1 Y47D7A.3 pepm-1 Y32B12B.8 C52E2.4 Y47D3A.20 lips-8 spp-9 phf-5 nhr-11 ssq-4 F17A9.5 aat-5 srt-42 F22E12.1 srh-109 F13H10.5 srw-69 K08F9.1 C02F4.5 rab-14
atf-2 math-34 F19C7.5 pana-1 F15A4.5 F02H6.7 blos-7 fbxa-5 Y46G5A.34 T19A6.4 msp-56 C33C12.4 R13D11.10 dnj-18 C05B5.16 pxn-1 hcp-1 copa-1 efn-2 srlf-12 ZK622.1 VW02B12L.2 air-2 Y59E9AR.8 exos-3
